Organism: Homo sapiens
Source: Rat Genome Database disease ontology annotations
Evidence codes: IAGP association of genotype and phenotype; ISS sequence or structural similarity

Genes annotated directly (1):
- CHUK (component of inhibitor of nuclear factor kappa B kinase complex): IAGP from ClinVar; IAGP from OMIM; IAGP from ClinVar PMID:17576681; 3 more

Disease: fetal encasement syndrome
A syndrome that has material basis in homozygous mutation in the CHUK gene on chromosome 10q24 and is characterized by multiple fetal malformations including defective face and seemingly absent limbs, which are bound to the trunk and encased under the skin.
Identifier: DOID:0060647
Synonyms: cocoon syndrome
Parent terms: is a autosomal recessive disease; is a syndrome; is a Skin Abnormalities; is a Fetal Diseases; is a Congenital Limb Deformities; is a Craniofacial Abnormalities
